Organism: Danio rerio
Source: Gene Ontology annotations
Aspect: molecular function
Evidence codes: IDA direct assay

Genes annotated directly (4):
- aqp7 (aquaporin 7): enables, IDA PMID:20149227
- aqp8b (aquaporin 8b): enables, IDA PMID:20149227
- aqp10b (aquaporin 10b): enables, IDA PMID:20149227
- aqp4 (aquaporin 4): enables, IDA PMID:20149227

Further genes annotated to more specific terms (1):
- aqp11 (aquaporin 11)

GO term: water transmembrane transporter activity
Enables the transfer of water (H2O) from one side of a membrane to the other.
Identifier: GO:0005372
Parent terms: is a transmembrane transporter activity
Child terms with annotated genes: water channel activity (4)
